# PMC7605554-media-2.xlsx-DEGs Specific For Each Wave-Early Up CD8 Specific

Organism: Homo sapiens
Source: Enrichr library Rummagene signatures
Set type: gene sets mined from supplementary tables of open-access papers
Resource: https://rummagene.com/

Labelled up (284):
ABHD5, ABRAXAS1, ACTR3, AHR, AK4, AK4P3, ALS2, AOAH, AP1AR, AREG, ARID5A, ARID5B, ARL6IP5, ARL6IP6, ASB7, ATXN1, B3GALT2, BCL2, BCL2A1, BCL3, BHLHE40, BLM, BTLA, CASP3, CBR3,
CCDC9, CCR4, CCR5, CCR7, CCZ1, CCZ1B, CD200R1, CD200R1L, CD28, CD4, CD69, CD84, CDCA7L, CDK17, CDKN1A, CFL2, CHD7, CLIC1, CMTM8, CNN3, COPRS, COTL1, CSGALNACT1, CSTF2T, CTBS,
CTLA4, CYBC1, CYLD, CYREN, CYSLTR2, CYTIP, DACT1, DDAH2, DDX3X, DENND4A, DERA, DLL1, DNTT, DPAGT1, DRC4, DTNBP1, DUSP5, EID3, ELMO2, ELOVL5, EMC2, EMILIN2, EPB41L5, ERGIC1, ETHE1,
FAHD2A, FAHD2B, FAM110A, FAM124B, FAM169A, FAM89A, FCGR3A, FCGR3B, FEM1C, FGD6, FGFR1OP2, FLI1, FLVCR2, FOSL1, FRMD6, FURIN, GADD45B, GIMAP6, GLRX, GNG10, GPC3, GPR183, GPRIN3, GRAMD2B, GTF3C5,
HAVCR1, HBS1L, HECW2, HIVEP1, HLA-DRB1, HLA-DRB3, HLA-DRB4, HLA-DRB5, HNRNPH2, HPGD, HRH2, ICOS, IFNAR2, IFNGR2, IKZF4, IL1RAP, IRF1, IRF8, IRGM, ITK, JAK3, KBTBD2, KBTBD8, KL, KLF10,
KLHL15, KLHL8, LCP2, LNPEP, LPAR6, LPXN, MAFF, MAP2K4, MAP3K8, MCM10, MCTP2, MDFIC, MEST, MICA, MICB, MORC3, MSL3, MTHFD2, MXD3, MYB, NADK, NANS, NCK2, NCR3, NEK6,
NFE2L2, NFKBIZ, NOTCH1, NSD3, NTAQ1, NUCB2, NUP107, NXT2, OIP5, OXR1, PCLAF, PDCD4, PDCL, PDK1, PECR, PEX11A, PGS1, PHACTR2, PIGV, PIK3AP1, PIP4K2A, PITPNB, PITPNC1, PLEK, PNPLA8,
POLR3A, PPM1M, PPP1R18, PPP1R3B, PPP2R1B, PPP3CA, PRDM1, PTGER2, PTGER4, PUS3, RAB11A, RAB20, RAB27A, RAD51AP1, RAI2, RAMP1, RAPGEF6, RBM7, RC3H2, RCN2, RDH14, REG4, RGL1, RIPK2, RMI2,
RNF144B, RNF149, RRAS, RRAS2, SCYL3, SEPHS2, SESN3, SGK1, SH3BP5, SHISA5, SKAP1, SLAMF6, SLAMF8, SLC25A33, SLC2A14, SLC2A3, SLC35A5, SLC38A9, SLC71A1, SLC9B2, SLFN11, SLFN13, SMARCD3, SNX11, SOCS2,
SOCS3, SRD5A3, SS18, SSBP2, ST7L, STAMBPL1, STAT3, STAT4, STK17B, STK39, STX12, SUSD4, SYCP2, SYNE1, TAGAP, TBC1D20, TCAIM, TEC, TENT5C, TFRC, THEMIS, TIFA, TINF2, TMEM120A, TMEM243,
TMEM263, TMEM70, TNFRSF10A, TNFRSF10B, TNFRSF10C, TNFRSF10D, TNFSF12, TNFSF12-TNFSF13, TNFSF4, TNIP3, TOPORS, TP53INP1, TPM4, TPST1, TREML2, TRIM34, TSPAN13, TTC39C, TTC7B, TXK, UBASH3B, UBE2C, UBE2J1, UBE2W, UGCG,
UGP2, UNG, VAV3, VPS26C, WWC2, ZBTB6, ZNF217, ZNF672, ZNF791

Study: PMC7605554
